1700052N19Rik
Mus musculus, miEAA, miRTarBase mature

microRNAs (3):
mmu-let-7b-5p, mmu-miR-17-5p, mmu-miR-24-3p
